Organism: Danio rerio
Source: Alliance of Genome Resources disease annotations
Evidence codes: IEA electronic annotation

Associated genes (2):
- gja1b (gap junction protein alpha 1b): implicated via orthology, IEA based on GJA1 (Hsa), Gja1 (Mmu)
- gja1a (gap junction protein alpha 1a): implicated via orthology, IEA based on GJA1 (Hsa), Gja1 (Mmu)

Disease: oculodentodigital dysplasia
A syndrome characterized by craniofacial, neurologic, limb and ocular abnormalities.
Identifier: DOID:0060291
Synonyms: oculo-dento-digital dysplasia; oculodentodigital syndrome; Oculo-Dento-Osseous Dysplasia; Oculodentoosseous Dysplasia; ODDD; ODD syndrome
Parent terms: is a syndactyly; is a syndrome; is a Congenital Foot Deformities; is a Eye Abnormalities; is a Craniofacial Abnormalities; is a Tooth Abnormalities
